HEPATOBILIARY DISEASE
Homo sapiens, Enrichr library Jensen DISEASES Experimental 2025

Set type: genes associated with a disease
Resource: http://diseases.jensenlab.org/

Genes (665):
ABCA7 ACAD10 ACOXL ADAM15 ADH1A ADH1B ADH1C ADH6 ADH7 ADIPOQ ADPRH AKNA ALG9 ALPK2 AMIGO3 ANAPC10 ANGPTL3 ANKMY1 ANP32B APEH APOA1 APOA4 APOA5 APOC1 APOC2
APOC3 APOC4 APOE AQP12A AQP12B ARHGAP31 ARHGEF18 ARHGEF19 ARID3A ARL15 ASCL5 ASPDH ASTN2 ATG5 ATP13A1 ATP6V1F ATP6V1G2 ATPAF2 ATXN2 BACH2 BAD BANP BAZ1A BBS12 BCAM
BCAT2 BCL2 BCL2L11 BCL9L BLOC1S2 BORCS8 BPTF BRAP BRD2 BRWD1 BSN BTG4 BTNL2 BUD13 C12orf43 C17orf58 C1orf115 C1orf141 C1orf53 C2 C4A C4B C4orf17 C4orf51 C4orf54
C6orf15 C9orf78 CA11 CACNA1S CALM3 CAPN10 CAPSL CAPZA2 CATSPERZ CCDC117 CCDC88B CCHCR1 CCL20 CCNE2 CCR6 CD151 CD226 CD28 CD58 CD80 CD9 CDC37 CDC42BPB CDH6 CDHR5
CDK14 CEND1 CFAP161 CFAP20 CFB CFD CHEK2 CHID1 CHP2 CHUK CILP2 CLCNKA CLCNKB CLDN17 CLEC16A CLPTM1 CNN2 CNOT3 COBLL1 COL11A2 COL27A1 CPLANE2 CPN1 CRACR2B CSNK2A2
CTLA4 CTRL CUX2 CWF19L1 CXCR5 CYP21A2 DACT3 DAW1 DBP DCP1A DCST1 DCST2 DDX28 DDX39B DDX6 DEAF1 DENND1B DGKQ DLG5 DNAJC6 DNMBP DNMT3A DOCK7 DOK6 DPEP2
DPEP2NB DPEP3 DPH1 DPM3 DRC3 DRD4 DRG2 DTNB DUS2 DUSP28 DXO EFNA1 EFNA3 EFNA4 EHMT2 ELANE ELMO1 EMC10 ENDOU EPHA2 EPS8L2 ERBB2 ERLIN1 ESRRA ETS1
EXOC3L4 EYA1 EYA2 FAM131C FAM177A1 FBXO42 FCRL1 FCRL2 FCRL3 FCRL4 FDX2 FGF21 FGFRL1 FKBP2 FKRP FLAD1 FLNC FNBP1 FNDC4 FOXP1 FOXR1 FSTL4 FTO FUT1 FUT2
GABRB2 GAK GATAD2A GATD1 GCKR GGA3 GID4 GINS3 GLS GMFG GMIP GMPPB GNG8 GNPDA1 GPAM GPR137 GPR31 GPR35 GRB14 GRB2 GRB7 GRIK1 GRIN3B GRM4 GSDMA
GSDMB GTF3C1 GUCD1 H1-1 H1-2 H1-4 H1-6 H2AC4 H2AC6 H2BC3 H2BC4 H2BC5 H2BC6 H3C1 H4C1 H4C2 H4C3 H4C4 HAPLN4 HDAC7 HEMGN HES5 HFE HHIP HIC1
HK1 HKDC1 HLA-A HLA-B HLA-C HLA-DMA HLA-DMB HLA-DOA HLA-DPA1 HLA-DPB1 HLA-DQA1 HLA-DQA2 HLA-DQB2 HLA-DRA HLA-DRB1 HLA-DRB5 HLA-G HLX HMGA1 HNF1A HSCB HSD17B11 HSD17B13 HSPA4 HSPB7
ICAM1 ICAM3 ICAM4 ICAM5 IDE IDUA IFNL1 IFNL2 IFNL3 IFT172 IGSF3 IKZF3 IL12A IL12B IL12RB2 IL15RA IL16 IL18R1 IL1R1 IL2 IL21 IL21R IL23R IL2RA IL33R
IL36R IL4R IL7R INPP5A INSR INTS10 INTS8 IP6K1 IRF5 IRF7 IRF8 ITGB8 IZUMO1 JAZF1 JOSD2 JPT1 KCNC3 KCNK4 KCNMA1 KCP KDSR KIAA1671 KIF11 KIF1A KIF1B
KIF21B KISS1R KLHL8 KRTCAP2 KRTCAP3 L3MBTL3 LBH LBHD2 LCAT LENEP LENG1 LEPR LEPROT LGMN LHX9 LILRA6 LILRB3 LILRB5 LMNTD2 LPAR2 LPL LRBA LRFN1 LRRC18 LRRC3C
LRRC4B LRRC56 LRRC75B LST1 LTA LTB LTBR MAMSTR MANBA MAP3K1 MAP3K7 MAU2 MBOAT7 MCCD1 MED16 MEF2B MET MGAT5 MICAL3 MICB MIEN1 MIF4GD MKRN2 MKRN2OS MMEL1
MRC1 MRPS7 MST1 MTTP MUC1 MUC22 MYBPC2 MYO15A NAB1 NANS NAPSA NAT2 NCAN NCCRP1 NCR3 NDFIP1 NDUFA13 NDUFA3 NDUFAF6 NECTIN2 NEDD4L NELFE NEMP2 NEU1 NFATC3
NFKB1 NFKBIL1 NKX6-2 NR1H2 NR2C2AP NRBP1 NSMCE2 NTN5 NUDT3 NUP85 NYAP2 OASL ORM1 ORM2 ORMDL3 OSCAR OVCA2 PAK4 PANK4 PARVB PBX4 PCCB PDE4A PDGFB PEX26
PFKFB3 PGAP3 PGD PHETA1 PHLDB1 PHLPP1 PHRF1 PIDD1 PIWIL3 PKD2L1 PLA1A PLCB3 PLCH2 PLCL2 PLEKHG6 PNMT PNPLA2 PNPLA3 PNPLA5 POGLUT1 POLD1 POLR1C POLR2L POLR3A POU2AF1
POU5F1 PPARG PPIF PPM1G PPP1R11 PPP1R14B PPP2R1B PPP4R4 PRDM1 PRDX5 PRKCB PRKCD PRKD2 PRM1 PRM2 PRM3 PRPF31 PRRX2 PRSS54 PRTN3 PRXL2B PSD3 PSKH1 PSMB10 PSMG1
PSORS1C1 PSORS1C2 PTGES PTGIR PTPRD R3HDM4 RAD51B RAF1 RAPGEF3 RARB RASIP1 RASSF7 RAVER1 RBM17 RELB RFT1 RFXANK RIN3 RMI2 RNF123 RNF146 RNF212 RNF39 RNPEPL1 RPGRIP1L
RPL18 RPL3 RPL39L RPLP2 RPS24 RPS6KA4 RPS9 RSPH1 RSPO3 RTN4RL1 RTTN SACK1E SAMD3 SAMD4B SAMM50 SCD SCHIP1 SCNN1A SCT SCYGR6 SCYGR7 SCYGR8 SERBP1 SERPINA1 SERPINA10
SERPINA11 SERPINA6 SERPINA9 SGSM1 SH2B3 SIK2 SIK3 SLC12A4 SLC17A1 SLC17A2 SLC17A3 SLC18A1 SLC19A3 SLC1A5 SLC24A4 SLC25A19 SLC25A22 SLC26A1 SLC37A1 SLC39A12 SLC39A8 SLC44A4 SLC48A1 SLC50A1 SMG6
SMIM29 SNRPD3 SOCS1 SPACA4 SPEF2 SPHK2 SPIB SPPL3 SPRY4 SRP54 ST6GAL1 STAG1 STARD5 STAT1 STAT4 STRN4 SUGP1 SULT4A1 SUMO2 SYCN SYN2 SYNGR1 SYT14 TAB1 TACR2
TALDO1 TARM1 TCAP TCF19 TCF4 TECTB TET2 TEX48 TFF1 TFF2 TFPT TIMMDC1 TIMP4 TKT TLL1 TM6SF2 TMC3 TMC4 TMEM163 TMEM175 TMEM236 TMEM244 TMEM259 TMEM39A TMEM80
TMEM9 TMPRSS3 TNF TNFAIP2 TNFRSF14 TNFRSF1A TNFSF11 TNFSF15 TNFSF8 TNP2 TNPO3 TNXB TOMM40 TOR1A TOR1B TP53INP1 TREH TRIB1 TRIM10 TRIM14 TRIM15 TRIM26 TRIM31 TRIM32 TRIM38
TRIM40 TRIM46 TRMO TRMT10A TRMT112 TSBP1 TSEN2 TSEN34 TSPAN4 TSSK6 TTC28 TTC34 TYK2 UBASH3A UBLCP1 UGT3A1 UGT3A2 UPB1 UPK2 USP20 UTP25 WDFY4 WDR18 WHR1 WHRN
XBP1 YJEFN3 YPEL5 ZBTB12 ZBTB7B ZCCHC10 ZGLP1 ZMIZ1 ZNF101 ZNF469 ZNF512 ZNF557 ZNF827 ZPBP2 ZPR1
